Dinoponera quadriceps: curated Gene Ontology annotations
Source: UniProt-GOA
Evidence codes: EXP inferred from experiment

extracellular region (cellular component, GO:0005576)
- C0HJH6 (M-poneritoxin-Dq4b/U1-poneritoxin-Dq4c/U1-poneritoxin-Dq4d): located in, EXP PMID:24157790
- C0HJK3 (U1-poneritoxin-Dq2b): located in, EXP PMID:24157790
- C0HJK1 (U1-poneritoxin-Dq1c): located in, EXP PMID:24157790
- C0HJH7 (M-poneritoxin-Dq4a): located in, EXP PMID:24157790
- C0HJK4 (U1-poneritoxin-Dq2c): located in, EXP PMID:24157790
- C0HJK0 (Poneritoxin): located in, EXP PMID:24157790
- C0HJK2 (U1-poneritoxin-Dq1b): located in, EXP PMID:24157790
